Cell type: General proximal cell, Kidney
Species: Mus musculus
Database: CellMarker 2.0
Papers: Representation and relative abundance of cell-type selective markers in whole-kidney RNA-Seq data. Kidney international 2019 (PMID 30826016)
Tissue: Kidney
Condition: normal

Marker genes (10):
- Agxt2 (alanine-glyoxylate aminotransferase 2): experiment (PMID 30826016)
- Cryl1 (crystallin, lambda 1): experiment (PMID 30826016)
- Cyp2e1 (cytochrome P450, family 2, subfamily e, polypeptide 1): experiment (PMID 30826016)
- Glyat (glycine-N-acyltransferase): experiment (PMID 30826016)
- Gsta2 (glutathione S-transferase, alpha 2 (Yc2)): experiment (PMID 30826016)
- Hnf4a (hepatic nuclear factor 4, alpha): experiment (PMID 30826016)
- Pdzk1 (PDZ domain containing 1): experiment (PMID 30826016)
- Sod3 (superoxide dismutase 3, extracellular): experiment (PMID 30826016)
- Sord (sorbitol dehydrogenase): experiment (PMID 30826016)
- Upb1 (ureidopropionase, beta): experiment (PMID 30826016)
